microRNA set: PKMYT1
Species: Homo sapiens
Database: miEAA, miRTarBase mature

microRNAs (39):
- hsa-miR-106a-5p
- hsa-miR-106b-5p
- hsa-miR-17-5p
- hsa-miR-1827
- hsa-miR-185-3p
- hsa-miR-18a-5p
- hsa-miR-1910-3p
- hsa-miR-193a-5p
- hsa-miR-193b-3p
- hsa-miR-20a-5p
- hsa-miR-20b-5p
- hsa-miR-24-3p
- hsa-miR-2467-3p
- hsa-miR-339-5p
- hsa-miR-3678-3p
- hsa-miR-371a-5p
- hsa-miR-3909
- hsa-miR-3934-3p
- hsa-miR-4259
- hsa-miR-4283
- hsa-miR-4437
- hsa-miR-4489
- hsa-miR-4667-5p
- hsa-miR-4700-5p
- hsa-miR-5007-5p
- hsa-miR-519a-3p
- hsa-miR-519b-3p
- hsa-miR-519c-3p
- hsa-miR-519d-3p
- hsa-miR-526b-3p
- hsa-miR-601
- hsa-miR-637
- hsa-miR-6511a-5p
- hsa-miR-6852-3p
- hsa-miR-7155-5p
- hsa-miR-8078
- hsa-miR-8089
- hsa-miR-92a-1-5p
- hsa-miR-93-5p
